Organism: Candida parapsilosis CDC317
Source: Gene Ontology annotations
Aspect: molecular function
Evidence codes: IEA electronic annotation

Genes annotated directly: enables, IEA (4):
CPAR2_201690 CPAR2_303960 RAD6 UBC4

GO term: ubiquitin conjugating enzyme activity
Isoenergetic transfer of ubiquitin from one protein to another via the reaction X-ubiquitin + Y = Y-ubiquitin + X, where both the X-ubiquitin and Y-ubiquitin linkages are thioester bonds between the C-terminal glycine of ubiquitin and a sulfhydryl side group of a cysteine residue.
Identifier: GO:0061631
Parent terms: is a ubiquitin-protein transferase activity; is a ubiquitin-like protein conjugating enzyme activity
